# lipid transport involved in lipid storage (GO:0010877)

Organism: Caenorhabditis elegans
Source: WormEnrichr library Coexpression Predicted GO Biological Process 2018
Set type: genes predicted for the term from their co-expression with genes already linked to it

Genes (200):
aat-5, abts-3, ace-2, acr-12, acr-5, acy-2, acy-3, acy-4, aex-6, amt-3, avr-15, bar-1, bug-1, C01C4.3, cab-1, cal-4, camt-1, catp-7, cca-1, ccb-1, cccp-1, cdka-1, ceh-14, ceh-18, cha-1,
ckk-1, ckr-2, clip-1, cmk-1, cpna-5, daf-37, daf-4, daf-5, dgk-1, dkf-2, dlk-1, dop-1, dop-2, dop-3, dop-5, dyc-1, dyn-1, eat-4, eat-6, egl-10, egl-19, egl-2, egl-21, egl-36, egl-4,
egl-8, F10E7.9, F21D12.3, F54C9.7, fbl-1, flp-1, flp-7, flp-9, frm-3, gar-1, gar-2, gbb-1, gbb-2, gcy-28, glc-3, glr-5, gnrr-4, gpa-3, gpa-7, gpcp-1, grk-2, gtl-1, hda-4, hif-1, ida-1,
jnk-1, jph-1, K02E10.7, K09E9.4, kcc-2, kcnl-2, kin-1, kin-2, kin-29, klf-1, klu-1, klu-2, kvs-1, lgc-30, lgc-39, lgc-46, lgc-50, lgc-56, lgc-58, lin-14, lin-18, lin-2, lite-1, lron-14, madd-4,
madf-9, marc-5, mca-3, mec-1, mec-18, mec-4, mec-9, mef-2, mgl-2, mgl-3, nac-3, nca-2, ncr-1, ncx-4, nep-2, nhr-3, nhr-6, nkb-1, nlp-1, nlp-14, npr-16, npr-18, npr-27, npr-28, npr-3,
odr-3, olrn-1, pde-1, pde-3, pde-4, pde-6, pdfr-1, pept-3, pgp-11, pkc-1, plc-1, ptl-1, qui-1, rab-3, rbf-1, rga-6, rimb-1, sad-1, saeg-1, sbt-1, scd-2, sem-4, ser-3, ser-4, slo-1,
slo-2, snet-1, sng-1, snt-1, snt-4, snt-5, snt-7, sol-1, sulp-7, syd-1, tag-180, tax-6, tbc-16, tbc-8, tmc-1, tom-1, tpa-1, trak-1, trk-1, trp-1, trp-2, twk-17, twk-43, twk-8, tyra-3,
ubc-17, unc-10, unc-103, unc-104, unc-13, unc-14, unc-16, unc-17, unc-18, unc-2, unc-25, unc-36, unc-41, unc-43, unc-49, unc-53, unc-58, unc-64, unc-7, unc-77, unc-79, unc-80, unc-9, Y47G6A.5, zfh-2
